dna-pk
Homo sapiens, Harmonizome dataset Phosphosite Textmining Biological Term Annotations

Set type: biological term
Association: protein-biological term associations by occurrence of biological term in abstracts of publications describing phosphosite on protein
Measurement: association by text-mining

Genes (54):
- AIRE (autoimmune regulator)
- AKT1 (AKT serine/threonine kinase 1)
- ATM (ATM serine/threonine kinase)
- ATR (ATR checkpoint kinase)
- BID (BH3 interacting domain death agonist)
- BRCA1 (BRCA1 DNA repair associated)
- CBX1 (chromobox 1)
- CHEK1 (checkpoint kinase 1)
- CHEK2 (checkpoint kinase 2)
- DCLRE1C (DNA cross-link repair 1C)
- EGFR (epidermal growth factor receptor)
- EIF4EBP1 (eukaryotic translation initiation factor 4E binding protein 1)
- FOXA2 (forkhead box A2)
- FOXO3 (forkhead box O3)
- FOXO4 (forkhead box O4)
- FUS (FUS DNA/RNA binding protein)
- GSK3B (glycogen synthase kinase 3 beta)
- H2AX (H2A.X variant histone)
- H3C1 (H3 clustered histone 1)
- HNRNPU (heterogeneous nuclear ribonucleoprotein U)
- IGFBP3 (insulin like growth factor binding protein 3)
- IRF3 (interferon regulatory factor 3)
- LIG4 (DNA ligase 4)
- MRE11 (MRE11 double strand break repair nuclease)
- NBN (nibrin)
- NFKB1 (nuclear factor kappa B subunit 1)
- NFKBIA (NFKB inhibitor alpha)
- NHEJ1 (non-homologous end joining factor 1)
- NR3C1 (nuclear receptor subfamily 3 group C member 1)
- PDX1 (pancreatic and duodenal homeobox 1)
- PNKP (polynucleotide kinase 3'-phosphatase)
- PPM1G (protein phosphatase, Mg2+/Mn2+ dependent 1G)
- PRKDC (protein kinase, DNA-activated, catalytic subunit)
- RAD17 (RAD17 checkpoint clamp loader component)
- RAD9A (RAD9 checkpoint clamp component A)
- RAG2 (recombination activating 2)
- RASSF1 (Ras association domain family member 1)
- RELA (RELA proto-oncogene, NF-kB subunit)
- RPA2 (replication protein A2)
- RPS6KB1 (ribosomal protein S6 kinase B1)
- SMARCD3 (SWI/SNF related BAF chromatin remodeling complex subunit D3)
- SMC1A (structural maintenance of chromosomes 1A)
- SRF (serum response factor)
- STK11 (serine/threonine kinase 11)
- TDP1 (tyrosyl-DNA phosphodiesterase 1)
- THRAP3 (thyroid hormone receptor associated protein 3)
- TP53 (tumor protein p53)
- TP53BP1 (tumor protein p53 binding protein 1)
- USF1 (upstream transcription factor 1)
- VCP (valosin containing protein)
- WRN (WRN RecQ like helicase)
- XRCC1 (X-ray repair cross complementing 1)
- XRCC5 (X-ray repair cross complementing 5)
- XRCC6 (X-ray repair cross complementing 6)
